Organism: Mus musculus
Source: MSigDB 2026.2.Mm, GO biological process

Members (14):
Brca1, Cdyl, Ctcf, Hdac3, Hnrnpk, Hnrnpu, Jarid2, Lbr, Ncor2, Pcgf3, Pcgf5, Rlim, Spen, Suz12

Gene set: GOBP_RANDOM_INACTIVATION_OF_X_CHROMOSOME
random inactivation of X chromosome
Exact source: GO:0060816
